# PMC10940682__F8

Organism: Homo sapiens
Source: Harmonizome dataset PFOCR Pathway Figure Associations 2024
Set type: pathway
Association: protein-pathway associations extracted from figures in published literature
Measurement: association by literature curation

S-prenylation is involved in the regulation of multiple cellular signal transduction pathways (Pathway Figure Optical Character Recognition, )

Genes (10):
CDC42, GRB2, MAVS, MLST8, MTOR, RHEB, RHO, RIN1, TIAM1, TRIM31

Study: PMC10940682
Link: https://pfocr.wikipathways.org/figures/PMC10940682__F8.html
